cytoplasmic side of early endosome membrane (GO:0098559)
Mus musculus, miEAA, GO Annotations indirect mature

microRNAs (5):
mmu-let-7b-5p, mmu-miR-124-3p, mmu-miR-136-5p, mmu-miR-19b-3p, mmu-miR-34b-5p
